Organism: Homo sapiens
Source: miEAA, NPInter mature

microRNAs (18):
hsa-miR-1265, hsa-miR-1909-3p, hsa-miR-146b-3p, hsa-miR-888-3p, hsa-miR-186-3p, hsa-miR-548e-3p, hsa-miR-484, hsa-miR-4257, hsa-miR-548f-3p, hsa-miR-1205, hsa-miR-583, hsa-miR-15b-5p, hsa-miR-513c-5p, hsa-miR-146a-3p, hsa-miR-152-3p, hsa-miR-764, hsa-miR-548a-3p, hsa-miR-4312

microRNA set: ECHS1
